Gene set: NV-128
Species: Homo sapiens
Database: Harmonizome dataset DGIdb Drug Targets 2026
Link: https://dgidb.org/results?searchType=drug&searchTerms=NV-128
Set type: drug
Association: protein-drug associations by data aggregation and curation
Measurement: association by data aggregation

Genes (50):
- COXFA4 (cytochrome c oxidase associated subunit FA4)
- NDUFC1 (NADH:ubiquinone oxidoreductase subunit C1)
- NDUFA10 (NADH:ubiquinone oxidoreductase subunit A10)
- NDUFS8 (NADH:ubiquinone oxidoreductase core subunit S8)
- NDUFS7 (NADH:ubiquinone oxidoreductase core subunit S7)
- NDUFS6 (NADH:ubiquinone oxidoreductase subunit S6)
- NDUFS5 (NADH:ubiquinone oxidoreductase subunit S5)
- NDUFS4 (NADH:ubiquinone oxidoreductase subunit S4)
- NDUFS3 (NADH:ubiquinone oxidoreductase core subunit S3)
- NDUFS2 (NADH:ubiquinone oxidoreductase core subunit S2)
- NDUFS1 (NADH:ubiquinone oxidoreductase core subunit S1)
- NDUFC2 (NADH:ubiquinone oxidoreductase subunit C2)
- NDUFAB1 (NADH:ubiquinone oxidoreductase subunit AB1)
- MT-ND4L (mitochondrially encoded NADH 4L dehydrogenase)
- MT-ND2 (mitochondrially encoded NADH dehydrogenase 2)
- MT-ND4 (mitochondrially encoded NADH dehydrogenase 4)
- MT-ND5 (mitochondrially encoded NADH dehydrogenase 5)
- MT-ND6 (mitochondrially encoded NADH dehydrogenase 6)
- NDUFB10 (NADH:ubiquinone oxidoreductase subunit B10)
- NDUFB11 (NADH:ubiquinone oxidoreductase subunit B11)
- NDUFV1 (NADH:ubiquinone oxidoreductase core subunit V1)
- NDUFV3 (NADH:ubiquinone oxidoreductase subunit V3)
- COXFA4L2 (cytochrome c oxidase hypoxia associated subunit FA4L2)
- NDUFA9 (NADH:ubiquinone oxidoreductase subunit A9)
- NDUFA8 (NADH:ubiquinone oxidoreductase subunit A8)
- NDUFB6 (NADH:ubiquinone oxidoreductase subunit B6)
- NDUFB7 (NADH:ubiquinone oxidoreductase subunit B7)
- NDUFB8 (NADH:ubiquinone oxidoreductase subunit B8)
- NDUFB9 (NADH:ubiquinone oxidoreductase subunit B9)
- NDUFAF2 (NADH:ubiquinone oxidoreductase complex assembly factor 2)
- NDUFAF3 (NADH:ubiquinone oxidoreductase complex assembly factor 3)
- NDUFAF1 (NADH:ubiquinone oxidoreductase complex assembly factor 1)
- NDUFAF4 (NADH:ubiquinone oxidoreductase complex assembly factor 4)
- NDUFA12 (NADH:ubiquinone oxidoreductase subunit A12)
- NDUFA11 (NADH:ubiquinone oxidoreductase subunit A11)
- NDUFB5 (NADH:ubiquinone oxidoreductase subunit B5)
- NDUFB4 (NADH:ubiquinone oxidoreductase subunit B4)
- NDUFA1 (NADH:ubiquinone oxidoreductase subunit A1)
- NDUFA3 (NADH:ubiquinone oxidoreductase subunit A3)
- NDUFA2 (NADH:ubiquinone oxidoreductase subunit A2)
- NDUFA5 (NADH:ubiquinone oxidoreductase subunit A5)
- NDUFA7 (NADH:ubiquinone oxidoreductase subunit A7)
- NDUFV2 (NADH:ubiquinone oxidoreductase core subunit V2)
- NDUFB1 (NADH:ubiquinone oxidoreductase subunit B1)
- NDUFB2 (NADH:ubiquinone oxidoreductase subunit B2)
- NDUFB3 (NADH:ubiquinone oxidoreductase subunit B3)
- NDUFA6 (NADH:ubiquinone oxidoreductase subunit A6)
- NDUFA13 (NADH:ubiquinone oxidoreductase subunit A13)
- MT-ND3 (mitochondrially encoded NADH dehydrogenase 3)
- MT-ND1 (mitochondrially encoded NADH dehydrogenase 1)
